Memory CD8+ T cell, Lung
Homo sapiens, CellMarker 2.0

Cell Ontology: CL:0000909
Papers: From bedside to bench: regulation of host factors in SARS-CoV-2 infection. Experimental & molecular medicine 2021 (PMID 33828231)
Tissue: Lung
Condition: normal

Marker genes (1):
- CXCR6 (C-X-C motif chemokine receptor 6): review (PMID 33828231)
